Organism: Homo sapiens
Source: Enrichr library DisGeNET
Set type: genes associated with a disease
Resource: https://www.disgenet.org

Genes (50):
- IGF1R (insulin like growth factor 1 receptor)
- CCND2 (cyclin D2)
- NMU (neuromedin U)
- PAX8 (paired box 8)
- CCND1 (cyclin D1)
- CYP17A1 (cytochrome P450 family 17 subfamily A member 1)
- APC (APC regulator of Wnt signaling pathway)
- CA9 (carbonic anhydrase 9)
- LINC00328 (long independently transcribed non-coding RNA 328)
- TGFA (transforming growth factor alpha)
- ERBB2 (erb-b2 receptor tyrosine kinase 2)
- BCL2 (BCL2 apoptosis regulator)
- HSD17B1 (hydroxysteroid 17-beta dehydrogenase 1)
- HRAS (HRas proto-oncogene, GTPase)
- PGC (progastricsin)
- MVD (mevalonate diphosphate decarboxylase)
- XRCC1 (X-ray repair cross complementing 1)
- TSC1 (TSC complex subunit 1)
- FST (follistatin)
- TNC (tenascin C)
- AGTR2 (angiotensin II receptor type 2)
- SEMA3C (semaphorin 3C)
- PCNA (proliferating cell nuclear antigen)
- ACP3 (acid phosphatase 3)
- PRL (prolactin)
- PGR-AS1 (PGR antisense RNA 1)
- FAS-AS1 (FAS antisense RNA 1)
- EGFR (epidermal growth factor receptor)
- IGF2 (insulin like growth factor 2)
- CYP11A1 (cytochrome P450 family 11 subfamily A member 1)
- SLC30A2 (solute carrier family 30 member 2)
- MMP9 (matrix metallopeptidase 9)
- ERCC4 (ERCC excision repair 4, endonuclease catalytic subunit)
- ESR1 (estrogen receptor 1)
- PTEN (phosphatase and tensin homolog)
- PPP1R2C (PPP1R2 family member C)
- MYC (MYC proto-oncogene, bHLH transcription factor)
- MSH2 (mutS homolog 2)
- PTGES (prostaglandin E synthase)
- CXCR4 (C-X-C motif chemokine receptor 4)
- LCN2 (lipocalin 2)
- TP53 (tumor protein p53)
- BACH1 (BTB domain and CNC homolog 1)
- TP63 (tumor protein p63)
- FOSL1 (FOS like 1, AP-1 transcription factor subunit)
- PRLR (prolactin receptor)
- UBE2C (ubiquitin conjugating enzyme E2 C)
- SLC5A5 (solute carrier family 5 member 5)
- BRMS1 (BRMS1 transcriptional repressor and anoikis regulator)
- PALB2 (partner and localizer of BRCA2)

Set: Breast Diseases
